Organism: Rattus norvegicus
Source: Gene Ontology annotations
Aspect: cellular component
Evidence codes: IBA biological aspect of ancestor; IEA electronic annotation; ISO sequence orthology; ISS sequence or structural similarity

Genes annotated directly (6):
- Aurkc (aurora kinase C): part of, IBA
- Aurka (aurora kinase A): part of, IBA
- Cdca8 (cell division cycle associated 8): part of, ISS; IBA; IEA; ISO
- Incenp (inner centromere protein): part of, IBA; ISO
- Birc5 (baculoviral IAP repeat-containing 5): part of, ISS; IBA; ISO
- Aurkb (aurora kinase B): part of, IBA; IEA; ISO

GO term: chromosome passenger complex
A eukaryotically conserved protein complex that localizes to kinetochores in early mitosis, the spindle mid-zone in anaphase B and to the telophase midbody. It has been proposed that the passenger complex coordinates various events based on its location to different structures during the course of mitosis. Complex members include the BIR-domain-containing protein Survivin, Aurora kinase, INCENP and Borealin.
Identifier: GO:0032133
Synonyms: chromosomal passenger complex; CPC complex
Parent terms: is a microtubule associated complex
